# purine nucleotide biosynthetic process

Organism: Candidozyma auris
Source: Gene Ontology annotations
Aspect: biological process
Evidence codes: IEA electronic annotation

The chemical reactions and pathways resulting in the formation of a purine nucleotide, a compound consisting of nucleoside (a purine base linked to a deoxyribose or ribose sugar) esterified with a phosphate group at either the 3' or 5'-hydroxyl group of the sugar.

Genes annotated directly: acts upstream of or within, IEA (6):
B9J08_000075, CJI97_000080, CJI97_002511, CJI97_003065, CJI97_004290, CJI97_005609

Further genes annotated to more specific terms (43):
B9J08_000273, B9J08_000800, B9J08_000816, B9J08_001602, B9J08_001606, B9J08_001850, B9J08_001975, B9J08_001991, B9J08_002039, B9J08_002994, B9J08_003508, B9J08_003664, B9J08_003860, B9J08_003951, B9J08_004225, B9J08_004289, CJI97_000027, CJI97_000274, CJI97_000801, CJI97_000818, CJI97_000827, CJI97_000834, CJI97_001356, CJI97_001704, CJI97_001708,
CJI97_002160, CJI97_002182, CJI97_002316, CJI97_002826, CJI97_002911, CJI97_003210, CJI97_003218, CJI97_003582, CJI97_003739, CJI97_003821, CJI97_003938, CJI97_004018, CJI97_004071, CJI97_004329, CJI97_004351, CJI97_004704, CJI97_005403, CJI97_005432

Identifier: GO:0006164
Synonyms: purine nucleotide anabolism; purine nucleotide biosynthesis; purine nucleotide formation; purine nucleotide synthesis
Parent terms: is a purine nucleotide metabolic process; is a nucleotide biosynthetic process; is a purine-containing compound biosynthetic process
Child terms with annotated genes: NADP+ biosynthetic process (2); purine ribonucleotide biosynthetic process (33); NAD+ biosynthetic process (9); purine nucleotide salvage (2)
